CEBPA (CCAAT enhancer binding protein alpha)
Homo sapiens, ChEA3 tissue library, heart

Content: genes co-expressed with the factor in samples of this tissue

Co-expressed genes (300):
TRARG1, PLIN1, LGALS12, THRSP, PCK1, CIDEC, GPD1, RBP4, LIPE, CIDEA, TF, MLXIPL, PLIN4, NWD2, S100B, CELA3A, TMEM132C, AMY2A, CD4, GPAM, IRF8, CPA1, TMEM37, DNAH9, PNLIP,
AGPAT2, PPP1R1A, PLTP, LEP, CHST13, CCL19, DTX1, CES1, PC, FBP1, CSH1, TSKU, F10, PPARG, TSPAN7, ADH1B, HEPN1, NGFR, ACKR1, SLCO2B1, GLP2R, ECRG4, SELENOP, KLB, DGAT2,
FMOD, PCDHB15, ACSS2, G0S2, ACOT2, CRY2, POMGNT2, HAMP, FGG, GLDN, GSN, TIMP4, NDN, THAP4, CFP, IGHV1-69-2, CELA3B, ASB13, TOM1, FGB, CHRDL1, PEX19, APOA1, RBP2, FAH,
VTN, APOC3, ACACB, MAFB, ITGB4, TEF, CSF1R, ATP9A, PDE3B, TNFSF13, SERPINF2, CCDC3, POR, LRRC47, HLA-DMA, GYPC, ZNF395, ALDH1L1, GSTA1, APOA4, TBXAS1, FMO1, EXOC3, IGHV3-33, IGHA1,
CSH2, LRRC25, MAF, CLEC10A, STAB1, SLC39A5, ACVR1C, CD3D, H6PD, MAG, GATM, B4GAT1, CFD, C1QC, COQ8B, VWA1, PFKFB3, IRF2BP1, CRYL1, PREB, AKT2, BSG, NCKIPSD, NRROS, DPP7,
AQP3, HACL2, AHSG, MTARC1, AFP, STBD1, MED9, FGA, IL2RG, ITIH5, MOAP1, TMPRSS6, BAG1, CTSH, IGKV2-28, TXNIP, URGCP, FGFBP2, ANGPTL2, SNAPIN, CCDC8, LPCAT3, AGTR1, FCSK, CCL24,
CTDSP1, EFNB1, PRR15L, PCDHB5, RP5-1052I5.2, IGLV2-11, CP, PEX11A, CPA2, THRA, ABHD14A, MRC1, GNRH2, APH1A, EVL, C1orf115, PRR5, R3HCC1, FAM3B, CCL13, IGLV3-21, RENBP, COA3, ECHS1, STUM,
MPZ, TDO2, ERCC1, HLA-DPA1, UPK3A, PSD, ATP5MC2, THAP11, SIK2, DUSP22, CD53, KLHL22, SERPINA5, CKB, CCDC22, CHLSN, PNPLA2, RP11-404G16.2, NLRP3, AXIN2, IGLV2-14, LAMB3, SOAT2, SIGLEC1, TMEM176A,
APCDD1, ITGAM, CD209, ONECUT2, FIZ1, CREB3L3, CCN5, PLA2G2A, KLHDC8B, LRP3, MRPS26, C2orf72, HSD17B10, SSXP10, CTRB1, ZNF853, IL17RE, IDH3G, DEFA5, MS4A4A, DPT, THEMIS2, ENPP7, FHIT, FPR3,
FAHD2B, KLHL26, C1QB, NINJ1, MRPL20, FABP4, LAIR1, EEFSEC, SCARA5, RAB3IL1, EPS8L3, IGLV2-8, C1QA, SOX10, LTBP4, SIRT3, CDC42EP4, PDE1B, C1orf116, AQP1, ACAD9, TMEM205, AKR7A2, MRPS18A, MGP,
TNIP1, DCAF8, MEPCE, FHIP1B, POLR2C, EIF3G, HADHA, SF3B5, ADORA3, KAT5, FGR, SEMA3B, ALKBH5, CKM, DPEP1, EIF3K, CTBP1, P4HTM, EIF2B5, TUBGCP2, ARMH3, IGHV3-7, PEX5, SLC22A17, DELE1,
CTDSP2, NDUFB11, MRPS18B, AIF1, NEIL2, PECR, GNA15, HLA-DPB1, IGHV1-2, PRMT7, CST3, HLA-DRA, FBXW5, LIPC, USF2, ASS1, BCKDHA, DIO1, CES2, PRPF6, FCN2, SNN, RPL23AP42, ZBTB7C, CDKN1C
